Organism: Homo sapiens
Source: Harmonizome dataset TISSUES Curated Tissue Protein Expression Evidence Scores
Set type: tissue
Association: protein-tissue associations by integrating evidence from manual literature curation
Measurement: association by literature curation

Genes (509):
ZNF419, SIGLEC15, CCT5, NOB1, ANP32E, MSTO1, TMEM14C, GPHRB, MRPL27, APOM, AHSP, SSU72, SMC3, UQCR10, POLR1C, PPP1R15A, MTERF4, DYNC1LI1, ABHD18, TSC22D3, SUMO3, TMEM69, P2RX7, ING3, LAT2,
PRPF40A, MRPS23, PTPN6, MYEF2, ITGAV, NLRP3, USP39, PRKD2, MRPL22, ABCB7, ORMDL1, ANGPT4, NOTCH1, LTAP1, NOX4, METTL2A, CYLD, MARCHF2, TMEM106A, GRHPR, PAIP2, MINDY3, GLB1L2, TDRKH, GSKIP,
PHF10, NDUFB2, ANAPC11, GNPDA2, GFI1B, VPS4B, ERG28, FLNB, ATP5MJ, PLA2G2D, GINS2, OSER1, RIPK3, AATF, SPOP, DNAJC8, CSRP2, HBA2, COA3, NDUFB1, PNRC2, CLCN3, MSRB1, SAMD1, TMEM230,
SCPEP1, NHP2, ZC3HC1, CKLF, RTCB, ENOPH1, TESPA1, LRP10, COMMD6, CSTF2T, TRAT1, TRAPPC2L, COG6, MRPS7, CIAO2B, CCND3, CTBP2, HUWE1, CNIH4, CDK5RAP1, THYN1, TJP2, ADGRE1, MTRES1, UBE2E3,
STXBP6, LIPA, IL12RB1, PTGIS, MRPL33, PRKAA1, VDAC3, MPDU1, FYB1, CCL23, MS4A6A, RANGRF, KCNMB1, KLF12, CDK5RAP3, STAC, GPHRA, ATP5PD, JTB, SMIM24, SUCNR1, TRPV4, MTCH2, DDOST, CD320,
RFXANK, DNAJB6, PGR, NDUFB10, ARHGAP25, POMP, BRF2, ZC3H7A, TIMM21, ZNF326, DCPS, MRPL42, HRH4, RARG, FUCA1, MRPL38, EXO5, MRPL1, EIF6, NDUFC1, CTHRC1, AHCY, PTAFR, ASF1A, AASDHPPT,
PNISR, MED6, PSMC4, RABGAP1, PARP9, HACD3, HYPK, AFF4, PPA2, PSMC6, UBE2J1, SIRPB2, AOAH, MYD88, PGS1, VTA1, RBM8A, RBM22, JKAMP, DDAH2, LAS1L, ARF6, COPZ1, VOPP1, DDX27,
C2orf15, GATB, SHROOM3, NOP58, LTN1, ZC3H15, RNF181, YIPF5, STOML2, RTN4, SUPV3L1, CNOT2, RPL5, NDUFB8, SPCS1, ZNF385A, MRPL37, PUM1, OSTM1, TRIAP1, FGF5, CFAP263, PHLDB2, POGK, SF3A2,
TBCA, PPP1R14A, TWF2, INPP5F, PIGP, SARNP, FN1, MMP10, PPP4R3A, CHMP4A, EVI2B, ZNF571, NACA3P, INTS4, SEC23IP, PMPCB, IPO9, PLOD2, VCAN, TRMT112, SMAD7, ENO1, MRPS17, RRP36, AASDH,
NIP7, TSC2, GCDH, TECR, MYL9, LIN37, SRRM2, SDCCAG8, PARP6, NFXL1, GPSM3, RCL1, TCTN1, CCDC167, AKT1S1, PIGY, SLC14A1, ARL6IP5, ELP5, OSTC, NELFCD, SERF2, CNPY3, SCIMP, SCFD1,
SPAG7, SLMAP, ATP5MF, GPBP1, TAGLN, BABAM1, EIF2A, CD84, NDUFB9, CDCA8, ATP5MG, HM13, FLVCR2, SPRY4, GNG5, VIRMA, NME6, ATP6AP2, CARD8, MCOLN1, GSTM1, IMPA1, MXD3, FARS2, EIF3K,
UXT, MMADHC, ENSA, TRAPPC6A, SEC61G, DAPP1, KCTD10, AEBP1, CCL18, PPHLN1, EGLN1, TRNT1, A2M, NSMCE1, DIMT1, HILPDA, EEF1E1, SETD2, AGER, SCAMP1, CNN1, MED11, EIF3L, HHIP, ZMYM5,
VPS26A, COPB1, SSBP3-AS1, RPA1, ORMDL2, OSTF1, ATP6V1G1, INIP, OTUB1, APBB2, ZNF713, BTD, PPBP, MRPL51, SEC22B, SLC2A5, MRPL18, TMEM258, ANGPTL4, SELENOK, EGLN3, DPH5, SSR2, KCNMA1, ADH1B,
FZD5, MCAM, PPIF, RANBP1, CTNNBL1, MED4, BAZ1A, HIKESHI, FUT7, AMZ2, EMC4, UFC1, UNC50, ITGA11, BTK, TCERG1, NT5C3A, SPTAN1, TCEANC, NDUFA7, STX5, CLCN5, EIF4E2, MORF4, ZCCHC7,
PDSS1, TIMM17B, SLC7A7, HIGD1A, ANTXR2, PGM2, CTDSPL2, ZCCHC17, ARMCX1, FARSB, ARHGAP17, MTM1, TFIP11, COX16, BZW2, C1GALT1C1, KLHDC3, ZNF581, PROM1, COQ5, ANAPC15, ZNF706, CD300A, SLC40A1, MMP9,
FMC1, RPL36, NDUFB6, XRCC5, CDH13, NSFL1C, MTFP1, E2F6, POP5, ADH1A, DROSHA, TCEAL3, ARNT, MKRN2, MAGOH, CCDC59, CXXC5, SECISBP2L, MPC1, EIF3M, SMOC2, RPRD2, TBC1D8B, HBA1, LYPLA1,
NDUFA3, CLEC7A, PLCD1, CD300LF, CYP27A1, CRISPLD1, KLHDC1, ATRAID, GOLGA7, SAE1, DCAF13, CCN2, ALAS2, DENND1A, NACA, IFT25, VKORC1, MYL6, SARAF, NUCB1, MRPL48, DNAJC13, TBCK, CALD1, ZNF254,
CD68, CHMP5, SDR42E1, RPL26L1, GSTK1, CLCN6, STOML1, FKBP5, TWSG1, HAVCR2, C1QTNF3, TRAPPC4, PGD, SWAP70, CCRL2, VAMP5, NSUN3, FOXP1, TRMO, NOP16, CNIH1, PFDN2, LAMTOR2, GMFG, USP16,
NDUFC2, MRPS18B, MCCC1, POGLUT2, CYP4X1, COQ9, MACROH2A1, MRPS28, RUVBL1, TMEM9, ITM2A, PTPRG, TBC1D7, LUC7L2, DPP8, NIPSNAP3A, TMEM138, PGAP6, VIM, HACL1, NDUFAF4, CLDND1, AUP1, PDZD11, ALG5,
PDGFD, MRPL32, NUDT5, NCF2, FXYD5, DYNLRB1, AHSA1, ATP13A3, TYROBP, RAB23, SLC60A2, GFM2, PLEKHA8P1, TMEM216, CLCN2, WDR41, MS4A7, FBN2, ZDHHC17, RAN, TMEM59, MRPS24, NDUFA2, VNN1, THBS1,
DCBLD2, NDUFS5, SON, FLOT1, TRMT1L, SAMD9, PSMA7, GOSR1, GLT8D1

Gene list: artery
Any of the tubular branching muscular- and elastic-walled vessels that carry blood from the heart through the body. (BRENDA Tissue and Enzyme Source Ontology, BTO_0000573)
